Organism: Homo sapiens
Source: ChEA3 tissue library, muscle
Content: genes co-expressed with the factor in samples of this tissue

Co-expressed genes (300):
RP11-1023L17.2, SFXN5, EHMT1, NRDE2, HERC2, SLC52A1, SPATA31G1, ZFYVE26, ZNF70, TFAP4, ZNF264, P2RX5-TAX1BP3, RP1L1, RP11-124L9.1, AP4S1, LINC02210, ARID1B, ZNF814, MDN1, TRIM73, SLC60A2, KAT6A, TAF8, NUGGC, CTD-2206N4.4,
RBM28, MAPKAPK5, ZNF440, ZNF431, ACSF3, RP11-111M22.2, AP3B2, ZNF445, ITIH6, METTL16, ZNF250, RBM15, ACOT11, CICP27, KRT18P31, SLA2, DNHD1, PLEKHM3, PROM2, SHPRH, LRCH3, MSANTD1, RBSN, KANSL1, ZBTB37,
CATSPERG, ZNF844, ZNF549, DIDO1, NCOR1, RREB1, GPR37L1, ZNF557, LRIG2, MDM4, ZNF527, MLANA, C2CD3, RP11-823P9.3, BAZ2B, ZNF776, BCAS3, PEX26, ZNF26, ZNF7, WDR33, HTT, FAM193A, HYKK, LAT2,
PLPP2, LRRTM4, ZNF169, GPLD1, ZNF407, RPS6KA5, ZNF791, HINFP, FBXL18, CLEC16A, VPS53, ZNF793, INPP5B, ACAP1, CHD6, ZNF543, CTD-3006G17.2, DBF4B, FOXK1, KMT2C, ZNF500, SPIB, ZNF383, CIITA, TRRAP,
SLC22A20P, ASH1L, OTUD7B, SRGAP3, CHST12, RP11-386I23.1, LA16C-431H6.6, MTPAP, ZNF44, TCF23, ZNF843, ZC3H12D, ABCC9, GOLGA8R, SFXN2, GIGYF2, ZNF429, ZNF891, RP11-9J18.1, ZNF611, ZNF394, EPC1, HERC2P9, PPARGC1B, CROCCP3,
RP1-76C18.1, NSUN4, LCOR, ZNF774, FAM106A, GTF2IP7, PPP5D1P, GAPVD1, CTCFL, ZNF506, RP11-98J23.1, POLR2J3, CCDC142, TMEM236, AF121897.4, PHACTR4, ZNF483, NOL9, SCAF8, SLC35E3, PKD1L1, ZNF713, PCDHGA8, PTCD1, ZNF100,
POLR2J2, RP11-124L9.2, PKD1L2, FGD2, C16orf54, SPN, HYPK, IKZF3, AGO3, SYNE1, PRRG4, RP11-252A24.2, PDE12, GABPB2, ANKMY1, ZNF8, FANCC, GPATCH2L, RP11-1023L17.1, SNX29P2, VPS13D, MGA, ZNF101, CFAP74, DMD,
MYO15A, LRRTM3, ZBTB40, SLC38A9, RP11-15G8.1, ACTR3B, SSTR2, ZNF552, ZBTB25, SETBP1, XPNPEP3, N4BP2L2, KDM5A, ZCCHC8, MACROD2, UBN2, ZFP14, RNFT2, UVSSA, SPIRE2, ZNF554, RRP8, ANKUB1, SYT2, AC007040.11,
CATSPER2, ZNF674, ZNF721, HELZ, DRC12, ZNF620, SSBP2, ZNF587, SETD2, ZNF546, ZXDC, RAD54L2, AL354822.1, RP11-454F8.2, RP11-175B9.2, CHD7, DHODH, ZNF835, ACTG1P9, CCDC88B, ERVW-1, AKAP5, EXOSC6, C2orf81, SLC1A6,
TPRXL, C6orf163, SRMP2, HCAR1, CEP350, ZNF594, TSPYL6, TCF7, CENPC, SZT2, CSPG4P12, GRM6, RASEF, BMPR1A, ZNF430, INSL6, C5AR2, ZNF660, NSD1, LRRC57, CCL22, PHLPP1, LAIR1, ANKLE1, KIF6,
SLC13A4, RP11-58E21.1, AC096949.1, TNRC6C, SMAD2, RP11-15J10.8, LDLRAD1, PLEKHM1P1, BX004987.1, TNRC6B, FSTL4, SNX18P12, FADS6, HECTD4, HERC1, SFSWAP, ZNF280D, SPP2, CDC20B, ZZEF1, MED13L, CCDC162P, PIGL, UNC13C, CYP3A5,
CFAP221, SLC5A5, PPP6R3, CHD2, MCF2L2, ATF7IP, SCART1, ZNF714, CMSS1, C2orf92, USP37, NOX5, ANAPC1, C15orf40, ZBTB8B, SLC37A2, RALGAPA1, UQCRHL, KDM2B, KRT17P8, ASXL2, PINLYP, WDR93, BCL2L14, FBXL20

Transcription factor: ZSCAN25 (zinc finger and SCAN domain containing 25)
